# let-607 (CREB-H transcription factor homolog let-607)

Organism: Caenorhabditis elegans
Source: ChIP-Atlas target genes
Method: ChIP-seq peaks within 1 kb of the transcription start site, averaged over public experiments; at most 1,000 genes are listed

Genes ranked by mean peak score (1000):
trap-2, trap-1, ile-2, bbs-9, sec-61.G, F32D8.7, F32D8.13, imp-2, enpl-1, iff-2, F54C9.14, trap-3, sec-61.B, serp-1.1, mog-4, hsp-3, C15H9.5, pdi-1, C14B1.2, sec-61.A, rps-18, mans-3, plp-2, sec-24.1, srh-70,
ceh-99, ubql-1, pdi-3, calu-1, Y25C1A.8, F38A1.8, xbp-1, cdc-48.1, C06A1.6, crt-1, rpa-2, warf-1, tsn-1, F10G7.9, tram-1, C24F3.2, syx-5, F55A11.1, K08F11.1, trap-4, puf-9, ccf-1, atat-2, Y56A3A.22, T14G8.3,
sec-23, dcs-1, Y80D4G.2, Y62E10A.3, sar-1, rpl-10a, Y71F9AL.9, C26H9A.3, rpl-18A, cyc-2.1, Y17G9B.5, tasp-1, rnf-113, K01G5.10, C55C3.8, Y39B6A.5, fld-1, dnj-29, ndua-2, cgp-1, W03F9.1, epc-1, Y111B2A.12, K08D8.6, K08D8.1,
erd-2.1, cls-2, R107.5, F21D5.7, F21D5.6, rpl-35, casc-3, R10E11.5, rpl-15, K11H12.8, K11H12.1, vrp-1, dlk-1, Y54G2A.28, tbb-1, rib-2, eas-1, ztf-7, rpl-3, clec-9, Y51B9A.5, rps-19, hsr-9, trf-2, Y57G11C.8,
nbet-1, Y59E9AL.36, set-16, drr-2, wee-1.3, Y53C12A.6, Y53C12A.11, dct-16, bckd-1B, F27D4.4, tmed-10, tfg-1, tdpt-1, R148.3, mau-2, eef-2, clsp-1, Y8A9A.2, vgln-1, C08H9.16, ncl-1, B0511.11, Y41C4A.32, ZC506.1, nucb-1,
sre-47, ZC204.13, ltah-1.2, cnk-1, gakh-1, F39E9.14, ZK1053.2, pdi-6, srh-246, cox-5A, lec-6, fbxa-75, ile-1, C53C11.4, F44E5.4, F40E3.3, lin-46, R186.8, R186.3, rps-10, cct-8, Y55F3AR.2, tmem-39, pck-2, tag-340,
nhl-2, Y62H9A.7, rpl-12, lin-54, cgh-1, C07H6.9, sap-140, set-21, rpl-7A, pdi-2, sahd-1, his-37, C50F4.6, eel-1, aqp-10, Y48G8AL.13, C03H12.1, ZK1248.17, H41C03.3, tre-1, dad-1, zipt-7.2, nra-2, lin-53, frm-5.2,
xnp-1, ins-39, fbxb-58, ergi-3, copb-2, T27A8.7, ret-1, gst-43, copa-1, clc-23, egg-5, R12E2.11, ugt-49, rps-3A, ifet-1, epn-1, drap-1, Y61B8B.3, T04F8.2, dpyd-1, cbp-1, wip-1, larp-1, wwp-1, icd-2,
rps-20, ekl-4, pqn-51, K11D12.14, try-10, tmed-3, F07F6.8, rfgp-2, F07F6.2, W09C5.12, srpa-68, srh-16, vps-39, copd-1, cars-1, Y42H9AR.1, Y41E3.13, ndk-1, cert-1, gmeb-1, rpl-7, rab-11.1, F19B2.5, R74.2, vig-1,
Y25C1A.7, spcs-3, K12H4.6, K12H4.5, K12H4.3, erp-44.1, ins-13, eif-3.C, uggt-1, rps-23, dpm-3, bag-1, uso-1, B0284.3, Y47H10A.4, asp-19, sqd-1, lin-9, C44C10.11, Y57G11C.1130, sec-12, ivd-1, K02B12.2, Y39B6A.43, W06F12.3,
M02F4.2, uba-5, clec-53, nlp-4, F59C6.18, W04C9.4, F18A11.3, lig-4, akap-17A, clk-2, C07H6.2, atp-3, F27C1.2, epg-9, gdi-1, try-6, tbc-1, flwr-1, sucl-1, hat-1, dhhc-3, M03C11.3, gsa-1, ZK1098.2, F42A10.9,
Y20F4.8, hsp-60, Y22D7AL.10, wbp-4, F56G4.6, tba-1, cox-5B, ubc-6, aka-1, rps-15, F36A2.9, sly-1, sip-1, spe-48, spgt-1, M162.15, tbc-3, eelo-2, acs-13, cnnm-2, R04E5.9, cec-1, gpap-1, scpr-1, tim-1,
arf-1, Y75B8A.23, klp-6, ska-3, rps-12, cmtr-1, ufbp-1, elk-2, nxt-1, rpn-3, hsp-110, rab-1, T16G1.9, T16G1.18, C39F7.5, F47B7.2, F13E6.1, cpz-1, C04A11.5, mif-4, ipla-6, T26C5.3, clec-223, Y1A5A.1, C36E8.6,
lam-1, W03F8.4, rsd-3, T24D8.6, hpd-1, egl-4, fbp-1, ints-8, H06H21.8, tba-2, rps-28, Y41D4B.4, C47B2.2, mif-3, F13G3.10, nuc-1, ttr-54, tsp-12, pigs-1, copg-1, unc-82, ntl-11, dct-11, brc-1, M106.3,
samt-1, manf-1, rab-14, nipi-3, Y51F10.7, unc-85, tatn-1, rps-4, Y43B11AR.3, atx-2, ecps-1, B0507.3, ttr-53, stau-1, sec-22, gmps-1, cap-2, imb-3, wrt-5, pcn-1, F02E9.5, hsp-90, Y26E6A.3, C47E8.4, C47E8.11,
eef-1G, ctf-4, immp-1, gbf-1, T02E1.2, rfgp-1, Y19D10A.8, F56A4.10, dnj-13, F54D5.9, W09D6.5, Y105C5B.9, ucr-2.2, gap-2, cpt-2, C08F8.9, lgc-26, F44E7.4, rpl-41.2, rpl-41.1, gnrr-1, clec-150, rgs-8.2, pam-1, dnj-7,
sft-4, mrps-21, jmjd-1.2, F29B9.11, smu-1, supr-1, mekk-3, dnj-28, spk-1, rheb-1, Y54G2A.18, B0464.9, rpb-8, dhhc-10, T26A8.4, pdtf-1, Y23H5B.3, C37C3.9, C37C3.2, C37C3.18, rfc-4, eef-1A.1, F10E9.7, F10E9.5, F10E9.4,
ZK1290.5, tmem-107, rps-26, pfd-1, F01G4.6, znf-598, haf-9, T07F10.3, fust-1, W02D3.4, W02D3.13, ugt-24, rps-24, C49A9.6, prp-19, nhr-68, emb-1, K10D2.5, K07C5.3, K07C5.13, H12C20.7, C09B8.4, vps-32.1, icd-1, Y57G11C.22,
C56C10.7, cts-1, rsp-2, rsp-1, sftd-3, ndub-3, sec-62, sec-15, C28G1.2, pek-1, nhx-2, dnj-9, skpo-1, gst-1, F14E5.2, rocf-1, pqn-71, toc-1, daf-41, npp-9, golg-4, F59A2.5, wve-1, cdk-7, R06C1.4,
ufc-1, ttr-5, arf-5, let-70, let-607, klc-1, atg-7, Y105E8A.14, B0303.7, Y41D4A.6, Y41D4A.4, vha-12, slrp-1, Y18D10A.4, M04B2.4, mdt-19, apb-1, lgg-2, egl-30, C53H9.4, fbxa-221, Y59A8B.24, T13C5.6, F16G10.6, C14F11.7,
F36A2.7, C29F7.3, egl-44, rpn-11, K07D4.2, swsn-7, F56C4.4, czw-1, tmem-184, F20D12.12, mec-5, klp-13, spe-15, cept-2, ash-2, nosr-1, cfim-2, Y54G11A.2, fbxl-2, F55C5.17, ppm-2, sre-23, nrde-2, atad-3, R11.4,
K05F1.6, prmt-1, cdkr-3, C53B7.6, fbxa-83, ets-5, C14A11.9, rbc-2, dyci-1, ndua-8, Y54F10AM.15, spd-5, npp-6, bet-2, pud-2.2, pud-2.1, pud-1.2, pud-1.1, Y105C5A.1272, Y105C5A.1268, shpk-1, frm-10, rme-4, Y62F5A.12, nhr-35,
snx-17, Y40C7B.4, Y17G7B.8, C34C12.8, pqn-63, mig-5, cct-1, rpl-37A, klp-18, cogc-2, Y56A3A.7, bop-1, nhr-47, lec-9, dnj-19, rab-7, mex-1, W03C9.5, plrg-1, Y65A5A.2, hst-2, dbt-1, F55A11.6, ppat-1, daf-14,
T28B8.1, pkhm-2, F07H5.13, npp-14, cel-1, C52B11.5, Y19D10A.16, C01B4.6, T28F4.8, dap-1, ttc-7, pab-2, egl-17, ddp-1, intk-1, enu-3.1, aqp-9, smrd-1, K03A1.4, F26F2.7, ttc-39B, C32D5.14, eif-3.B, nspg-7.1, slc-30A5,
set-25, ears-2, Y105E8A.2, uncp-18, mcrs-1, atp-1, R12E2.13, wdr-23, mig-38, F40F11.3, unc-23, mrps-28, lelo-2, lin-36, ifc-2, fkb-5, C09E7.7, sor-3, sco-1, ctdh-1, ife-2, ZK287.9, C01F1.6, rml-4, tos-1,
col-181, rpl-22, rgs-8.1, met-1, ify-1, C43E11.12, ugt-50, Y54G2A.45, phip-1, hsp-4, cyn-10, cids-2, fbxl-4, pmpl-1, B0361.11, srr-10, clic-1, symk-1, mdt-26, ift-43, glit-1, fut-3, dnj-14, F25G6.9, F25G6.1,
C27C12.4, C27C12.1, set-26, rad-50, tsr-2, slfl-5, T04H1.13, rpl-11.2, lron-7, ttr-37, dbd-19, pmt-1, mec-6, K02A6.3, ntl-2.1, nduf-2.2, dlc-1, pole-3, hex-3, fbxb-85, tmie-1, ppm-1.A, mev-1, ced-9, T07C4.12,
cosa-1, Y71H2AM.11, npp-8, bris-1, Y42H9AR.4, pkc-3, vit-5, kin-10, gst-27, gst-26, epg-7, nhr-64, ergi-2, hsp-1, clec-196, C04C11.25, mdt-6, cox-6B, fdx-2, Y73F8A.26, nduc-2, Y71H2AM.20, Y57E12AL.6, Y57E12AL.1, F58D5.5,
C42D4.13, srlf-7, rer-1, pdl-1, nhr-86, lbp-9, aat-3, F46C5.9, nas-10, B0205.9, twk-5, vps-51, lin-35, T27E4.7, rab-18, par-2, kbp-4, hrpk-1, F17H10.1, F08G2.5, let-630, hcp-6, chst-1, C41C4.9, kel-3,
srsx-6, ahcy-1, rme-1, npp-18, ajm-1, vdac-1, R05G6.5, C17H11.6, C17H11.5, lnp-1, F32D8.5, F32D8.4, F32D8.14, tag-353, cup-2, ced-5, F01D4.5, vit-6, fahd-1, col-85, ZK688.5, K07H8.7, K01A12.3, rpb-11, lnkn-1,
eri-7, eri-6, eef-1B.2, cyn-4, copz-1, famh-136, ZC262.7, W01G7.4, malt-1, ceh-38, rsl-24D1, ftt-2, clec-126, snrp-40.1, Y38E10A.24, Y38E10A.22, F17E5.2, F13H8.2, F08G12.3, unc-58, srv-1, dyn-1, gtnt-43, Y75B12B.11, ostb-1,
R04A9.3, tbg-1, rpac-19, lron-10, hpr-9, wshc-2, C09G9.1, rpl-5, col-38, F09E5.8, wrt-3, ntfc-1, T27A3.8, D1054.18, ostd-1, eif-3.E, B0511.17, kin-14, attf-2, F09G2.2, Y73B6BL.29, melo-1, C49A9.10, gcy-33, cpr-9,
mppb-1, fem-3, T24B8.3, str-52, srbc-20, usp-4, nssp-4, eef-1A.2, dgat-2, F26H9.5, C14B9.3, tub-2, hda-11, Y71G12A.5, xpo-7, irld-1, gsy-1, T13G4.4, haf-3, F57A10.2, ser-2, ZK1321.4, spcs-2, spc-1, mrg-1,
tomm-20, col-63, F28H6.7, smd-1, pals-13, mics-1, lpd-9, hyl-2, erh-1, pcp-1, crh-2, stc-1, F54C9.3, prmt-5, F37F2.2, F25H9.7, ppcd-1, fat-4, dhhc-4, ZK757.1, C01C4.3, nrfl-1, ubq-2, oac-12, frg-1,
ZK1010.2, tufm-2, srbc-79, set-2, exoc-7, B0250.5, vit-3, T27A10.5, tag-124, pxmp-4, mpk-2, hsp-16.49, hsp-16.11, hmg-6, dpy-23, Y32B12B.2, Y32B12B.1, M03F4.6, E02H1.1, pfd-4, lin-59, Y43D4A.5, B0035.3, B0035.22, vit-2,
wrb-1, nhr-255, din-1, Y50D4A.6, T07A9.14, scav-1, mdf-2, Y48G10A.2, ahsa-1, C01G10.7, nhr-1, nfm-1, let-526, Y105C5A.1, eat-6, rpl-14, pqn-70, kvs-3, dnsn-1, cpr-4, F56A8.9, C51E3.10, C24H12.4, gob-1, mtm-3,
C14B9.2, tig-3, W03H9.2, M02B1.3, K08B5.2, C53D5.5, srh-269, snu-23, clu-1, prp-40, ndab-2, B0272.3, hmit-1.3, hmg-1.2, btf-1, ttr-45, aagr-2, ZK470.2, F54H12.10, sym-4, F46H5.2, ran-5, R12C12.6, stn-2, srbc-38,
egl-9, shc-3, ccch-1, cav-2, micu-3, C07D8.6, prp-31, nol-10, mat-1, cec-5, Y97E10AR.1, T01C8.3, F08G5.3, mdt-27, mai-2, K04F10.7, B0546.4, ugtp-1, sma-2, K09C4.4, slc-9B.2, nhr-49, ech-1.2, snt-5, vps-60,
F41E6.15, zip-9, mom-1, lev-9, Y22D7AL.6, F17C11.26, ttr-41, smap-1, tass-1, acs-14, T09F3.2, hlh-11, cope-1, eri-5, ipla-7, C24H11.2, C24H11.1, npp-20, Y65A5A.1, pod-2, W09B6.4, K02E2.11, F56C9.10, K04F10.1, best-18,
moc-6, lgg-1, Y57A10A.14, Y57A10A.13, Y49A3A.3, C55B6.1, ZK154.6, ZK154.5, Y39E4B.6, Y26D4A.21, C17H1.2, Y43F4A.4, ufd-3, cdd-1, C05C10.5, C30G12.2, sem-5, ZK899.1, otub-2, clc-1, ubl-5, lin-66, K02C4.2, tra-3, hsp-12.3
